Disease: pellagra
Species: Homo sapiens
Database: Alliance of Genome Resources disease annotations
Description: A nutritional deficiency disease that is characterized by deficiency of niacin (vitamin B3), has symptom gastrointestinal disturbance, anorexia, diarrhea, dementia, hallucinations, depression, psychosis, and/or non-specific skin changes, and has material basis in deficiency of niacin, often from inadequate diet, malabsorption, or medication side effects.
Identifier: DOID:8457
Synonyms: niacin deficiency; niacin-tryptophan deficiency; Pellagras
Parent terms: is a Vitamin B Deficiency
Evidence codes: IEA electronic annotation

Associated genes (1):
- QPRT (quinolinate phosphoribosyltransferase): implicated via orthology, IEA based on Qprt (Mmu)
